3-hydroxyanthranilate 3,4-dioxygenase activity
Caenorhabditis elegans, Gene Ontology annotations

Catalysis of the reaction: 3-hydroxyanthranilate + O2 = cis,cis-2-amino-3-(3-oxoprop-1-enyl)but-2-enedioate + H+.

Identifier: GO:0000334
Parent terms: is a oxidoreductase activity, acting on single donors with incorporation of molecular oxygen, incorporation of two atoms of oxygen
Aspect: molecular function
Evidence codes: IBA biological aspect of ancestor; IEA electronic annotation

Genes annotated directly (1):
- haao-1 (3-hydroxyanthranilate 3,4-dioxygenase): enables, IEA; IBA
